Hyphantria cunea: curated Gene Ontology annotations
Source: UniProt-GOA
Evidence codes: IDA direct assay; ISS sequence or structural similarity

defense response to bacterium (biological process, GO:0042742)
- gnbp1 (Beta-1,3-glucan-binding protein): involved in, ISS

defense response to protozoan (biological process, GO:0042832)
- O96382 (Putative defense protein Hdd11): involved in, IDA PMID:9818384

regulation of innate immune response (biological process, GO:0045088)
- gnbp1: involved in, ISS

extracellular region (cellular component, GO:0005576)
- O96382: located in, ISS
- gnbp1: located in, ISS
